Organism: Mus musculus
Source: miEAA, miRTarBase mature

microRNAs (28):
mmu-miR-431-5p, mmu-miR-876-5p, mmu-miR-298-5p, mmu-miR-3082-5p, mmu-miR-1946b, mmu-miR-1199-5p, mmu-miR-10b-5p, mmu-miR-339-5p, mmu-miR-449a-5p, mmu-miR-1946a, mmu-miR-665-3p, mmu-miR-709, mmu-miR-759, mmu-miR-1195, mmu-miR-5135, mmu-miR-363-5p, mmu-miR-10a-5p, mmu-miR-449c-5p, mmu-miR-34a-5p, mmu-miR-34b-5p, mmu-miR-804, mmu-miR-706, mmu-miR-669e-5p, mmu-miR-449b, mmu-miR-3089-5p,
mmu-miR-139-5p, mmu-miR-34c-5p, mmu-miR-546

microRNA set: Smco1
